# intermediate cell layer of dorsal pelvic urethra of female

Organism: Mus musculus
Source: Alliance of Genome Resources curated wild-type expression
Aspect: anatomical structure

Genes expressed here (42):
- Lrp5 (low density lipoprotein receptor-related protein 5): (TS25, RNA in situ) PMID:21905163; (TS25, RNA in situ)
- Rac1 (Rac family small GTPase 1): (TS25, RNA in situ) PMID:21905163; (TS25, RNA in situ)
- Jag1 (jagged 1): (TS25, RNA in situ) PMID:21905163; (TS25, RNA in situ)
- Sema3c (sema domain, immunoglobulin domain (Ig), short basic domain, secreted, (semaphorin) 3C): (TS25, RNA in situ)
- Wnt7b (WNT family member 7B): (TS25, RNA in situ)
- Esrrg (estrogen-related receptor gamma): (TS25, RNA in situ); (TS25, RNA in situ) PMID:21905163
- Fgf9 (fibroblast growth factor 9): (TS25, RNA in situ) PMID:21905163; (TS25, RNA in situ)
- Dnmt1 (DNA methyltransferase 1): (TS24, RNA in situ); (TS27, RNA in situ); 2 more
- Snai3 (snail family zinc finger 3): (TS25, RNA in situ); (TS25, RNA in situ) PMID:21905163
- Wnt16 (WNT family member 16): (TS25, RNA in situ)
- Eaf2 (ELL associated factor 2): (TS25, RNA in situ); (TS25, RNA in situ) PMID:21905163
- Grhl2 (grainyhead like transcription factor 2): (TS25, RNA in situ); (TS25, RNA in situ) PMID:21905163
- Tmprss2 (transmembrane protease, serine 2): (TS25, RNA in situ) PMID:21905163
- Wnt4 (WNT family member 4): (TS25, RNA in situ)
- Upk1b (uroplakin 1B): (TS25, RNA in situ); (TS25, RNA in situ) PMID:21905163
- Lrp6 (low density lipoprotein receptor-related protein 6): (TS25, RNA in situ) PMID:21905163
- Wnt2b (wingless-type MMTV integration siteWNT): (TS25, RNA in situ)
- Kdm1a (lysine (K)-specific demethylase 1A): (TS23, RNA in situ); (TS24, RNA in situ); 5 more
- Ilf3 (interleukin enhancer binding factor 3): (TS25, RNA in situ) PMID:21905163; (TS25, RNA in situ)
- Kremen1 (kringle containing transmembrane protein 1): (TS25, RNA in situ) PMID:21905163; (TS25, RNA in situ)
- Wdr77 (WD repeat domain 77): (TS25, RNA in situ) PMID:21905163; (TS25, RNA in situ)
- Pelo (pelota mRNA surveillance and ribosome rescue factor): (TS25, RNA in situ); (TS25, RNA in situ) PMID:21905163
- Rspo1 (R-spondin 1): (TS25, RNA in situ)
- Gata2 (GATA binding protein 2): (TS25, RNA in situ) PMID:21905163; (TS25, RNA in situ)
- Upk3a (uroplakin 3A): (TS25, RNA in situ) PMID:21905163; (TS25, RNA in situ)
- Mbd2 (methyl-CpG binding domain protein 2): (TS23, RNA in situ); (TS26, RNA in situ); 2 more
- Cdh1 (cadherin 1): (TS25, RNA in situ) PMID:21905163; (TS25, RNA in situ)
- Sprr1a (small proline-rich protein 1A): (TS25, RNA in situ) PMID:21905163; (TS25, RNA in situ)
- Ptk2 (PTK2 protein tyrosine kinase 2): (TS25, RNA in situ); (TS25, RNA in situ) PMID:21905163
- Krt7 (keratin 7): (TS25, RNA in situ); (TS25, RNA in situ) PMID:21905163
- Baz2a (bromodomain adjacent to zinc finger domain, 2A): (TS25, RNA in situ) PMID:21905163; (TS25, RNA in situ)
- Srd5a2 (steroid 5 alpha-reductase 2): (TS25, RNA in situ); (TS25, RNA in situ) PMID:21905163
- Amhr2 (anti-Mullerian hormone type 2 receptor): (TS25, RNA in situ); (TS25, RNA in situ) PMID:21905163
- Kit (Kit proto-oncogene receptor tyrosine kinase): (TS25, RNA in situ); (TS25, RNA in situ) PMID:21905163
- Dnmt3a (DNA methyltransferase 3A): (TS28, RNA in situ); (TS26, RNA in situ); 5 more
- Dnmt3b (DNA methyltransferase 3B): (TS25, RNA in situ); (TS25, RNA in situ) PMID:21905163; 2 more
- Krt20 (keratin 20): (TS25, RNA in situ) PMID:21905163; (TS25, RNA in situ)
- Wnt5a (WNT family member 5A): (TS25, RNA in situ)
- Wnt3a (WNT family member 3A): (TS25, RNA in situ)
- Mif (macrophage migration inhibitory factor (glycosylation-inhibiting factor)): (TS25, RNA in situ); (TS25, RNA in situ) PMID:21905163
- Rgs5 (regulator of G-protein signaling 5): (TS25, RNA in situ) PMID:21905163; (TS25, RNA in situ)
- Cd24a (CD24a antigen): (TS25, RNA in situ) PMID:21905163; (TS25, RNA in situ)

Identifier: EMAPA:32306
Parent terms: part of epithelium of dorsal pelvic urethra of female; part of intermediate cell layer of pelvic urethra of female
